# BAG1

Organism: Homo sapiens
Source: Enrichr library BioPlex 2017
Set type: proteins that physically interact with the named protein or belong to its complex
Resource: http://bioplex.hms.harvard.edu/

Genes (18):
ADRM1 BHLHA15 CCDC117 CHCHD10 CLEC3A CPZ CYP2W1 FOXD4 GPRC5C GTF3C2 KCND2 KCNJ10 KLHL34 POTEC PRDM5 PSMC1 SAV1 YY1AP1
